CDK1 (Homo sapiens): relations recorded in curated interaction databases

CDK1 interacts with AAR2 (BioGRID) [PMID 28515276, 28561026]; AATK (IntAct/BioGRID) [PMID 35384245]; ABL1 (BioGRID/HPRD) [PMID 2183353]; ACAA2 (BioGRID) [PMID 24981860]; ACADVL (IntAct) [PMID 18337751]; ACE2 (BioGRID) [PMID 36057605]; ADD1 (BioGRID) [PMID 24379415]; AFF4 (BioGRID) [PMID 36736316]; AIMP2 (BioGRID) [PMID 35546148]; AKAP12 (BioGRID) [PMID 23063527]; AKAP5 (IntAct/BioGRID) [PMID 32707033]; ALB (IntAct) [PMID 18337751]; ALYREF (IntAct/BioGRID) [PMID 29128334]; AMPH (HPRD) [PMID 11113134]; ANAPC4 (BioGRID) [PMID 25750436]; ANG (IntAct) [PMID 28777577]; AP2A1 (HPRD) [PMID 12775724]; APLP2 (BioGRID/HPRD) [PMID 9109675, 11101689]; APP (IntAct) [PMID 32814053]; AR (BioGRID/HPRD) [PMID 12569365, 32814769]; ARAF (BioGRID) [PMID 29777862]; ARF6 (BioGRID) [PMID 34079125]; ARID4A (BioGRID) [PMID 21148318]; ARMC8 (BioGRID) [PMID 29911972]; ASCC3 (IntAct/BioGRID) [PMID 26496610].
CDK1 interacts with ASXL1 (BioGRID) [PMID 36180891]; ASXL2 (BioGRID) [PMID 36180891]; ASXL3 (BioGRID) [PMID 36180891]; ATF2 (BIND) [PMID 15546613]; ATP2A2 (IntAct/BioGRID) [PMID 26496610]; ATP6V0C (BioGRID) [PMID 36736316]; ATP6V0D1 (IntAct/BioGRID) [PMID 26496610]; ATXN1 (IntAct/BioGRID) [PMID 25959826]; AURKA (IntAct/DIP) [PMID 24358021]; AURKB (IntAct) [PMID 17681274]; BAG1 (BioGRID) [PMID 34428256]; BAG3 (BioGRID) [PMID 23824909]; BAP1 (BioGRID) [PMID 35446349]; BARD1 (BioGRID) [PMID 15665273]; BCL2 (BioGRID) [PMID 9668078, 11326318, 11774038]; BCL2L1 (BioGRID) [PMID 17369848, 22617334]; BCL2L11 (BioGRID) [PMID 21924351, 22071694]; BCL2L14 (IntAct/BioGRID) [PMID 30833792]; BIRC3 (BioGRID) [PMID 30948266]; BIRC5 (IntAct/BioGRID/HPRD) [PMID 11069302, 11861764, 17681274]; BIRC6 (HPRD) [PMID 18329369]; BLK (IntAct/BioGRID) [PMID 31980649]; BOLA2 (IntAct/BioGRID) [PMID 29128334]; BOLA2B (IntAct/BioGRID) [PMID 29128334]; BRCA1 (BIND/BioGRID/HPRD) [PMID 9244350, 31270457].
CDK1 interacts with BRCA2 (HPRD) [PMID 15800651]; BRD4 (BioGRID) [PMID 31239290, 32416067]; BTG2 (BioGRID) [PMID 15788397]; BTRC (BioGRID) [PMID 25149538]; BUB1 (BioGRID/HPRD) [PMID 16760428]; CALD1 (BioGRID/HPRD) [PMID 1331069, 12613668]; CAPZB (BioGRID) [PMID 35271311]; CCAR2 (BioGRID) [PMID 32152128]; CCDC102B (IntAct/BioGRID) [PMID 28514442]; CCDC14 (BioGRID) [PMID 24613305]; CCDC6 (BioGRID) [PMID 25885523]; CCDC8 (BioGRID) [PMID 24711643]; CCNA1 (BIND/BioGRID/HPRD) [PMID 1628647, 7799941, 8463339, 8565853, 16009130]; CCNA2 (BIND/IntAct/DIP/BioGRID/HPRD) [PMID 1833185, 8423786, 8463339, 9053846, 10924145, 12853968 and 15 more]; CCNB1 (BIND/IntAct/DIP/BioGRID/HPRD) [PMID 1833185, 2570636, 7799941, 8070405, 8397206, 8397207 and 61 more]; CCNB1IP1 (IntAct/BioGRID) [PMID 12612082]; CCNB2 (BIND/IntAct/DIP/BioGRID/HPRD) [PMID 7737117, 8070405, 8313904, 9926943, 19879842, 23602568 and 9 more]; CCNB3 (BioGRID) [PMID 8313904]; CCND1 (IntAct/DIP/BioGRID) [PMID 7903056, 8479754, 21654808, 26496610, 28514442, 33961781]; CCND2 (BioGRID) [PMID 33961781]; CCND3 (IntAct/BioGRID) [PMID 26186194, 26496610, 28514442, 33961781]; CCNE1 (DIP/BioGRID/HPRD) [PMID 1388288, 1833068, 9053846, 9891079, 36736316]; CCNE2 (IntAct/DIP/BioGRID) [PMID 24358021, 33961781, 36736316]; CCNF (BioGRID/HPRD) [PMID 10716937, 33729478, 36114006]; CCNH (HPRD) [PMID 9130708].
CDK1 interacts with CCNI (BioGRID) [PMID 36736316]; CCNJL (BioGRID) [PMID 36736316]; CCNK (BioGRID) [PMID 26344197]; CCNO (BioGRID) [PMID 33961781]; CCNQ (IntAct) [PMID 24218572]; CCNT1 (BioGRID) [PMID 36736316]; CCP110 (BioGRID) [PMID 12361598]; CCT4 (IntAct/BioGRID) [PMID 26496610, 32707033]; CCT5 (IntAct/BioGRID) [PMID 26496610, 32707033]; CCT7 (IntAct/BioGRID) [PMID 26496610, 32707033]; CD8A (IntAct/BioGRID) [PMID 21988832]; CDC20 (IntAct/BioGRID) [PMID 10799291, 26912231, 28514442, 36001690]; CDC25A (BioGRID/HPRD) [PMID 12411508, 28675297]; CDC25B (BioGRID/HPRD) [PMID 9585407, 11516829, 21558810, 28869606, 30468767]; CDC25C (IntAct/BioGRID/HPRD) [PMID 10864927, 11836499, 17349584, 18272572, 23567337, 27880917]; CDC37 (IntAct/BioGRID) [PMID 16156789, 17525741, 25036637]; CDC6 (IntAct/DIP/BioGRID) [PMID 10339564, 21041660]; CDCA2 (BioGRID) [PMID 16998479]; CDCA5 (BioGRID) [PMID 21987589, 23901111]; CDK13 (IntAct/BioGRID) [PMID 26496610]; CDK17 (IntAct/BioGRID) [PMID 26186194, 28514442, 33961781]; CDK18 (IntAct/BioGRID) [PMID 32707033]; CDK2 (IntAct/DIP/BioGRID) [PMID 21319273, 24358021, 25218637, 28514442, 35831314]; CDK3 (IntAct/BioGRID) [PMID 26186194, 28514442, 33961781]; CDK4 (BioGRID) [PMID 35831314].
CDK1 interacts with CDK6 (BioGRID) [PMID 35831314]; CDK7 (IntAct/DIP/BioGRID/HPRD) [PMID 7944411, 11113184, 16327805, 20360007]; CDKN1A (BIND/IntAct/BioGRID/HPRD) [PMID 9467962, 11559705, 17325029, 17679094, 21308745, 23602568 and 8 more]; CDKN1B (IntAct/DIP/BioGRID) [PMID 18615582, 23602568, 24358021, 25483085, 26186194, 28514442 and 4 more]; CDKN1C (IntAct/BioGRID) [PMID 26186194, 28514442, 33961781]; CDKN3 (IntAct/DIP/BioGRID/HPRD) [PMID 8127873, 8242750, 24218572, 26186194, 28675297]; CDT1 (IntAct/BioGRID/HPRD) [PMID 14993212, 26186194, 28514442, 31160578]; CENPF (BioGRID) [PMID 28723232]; CEP55 (BioGRID/HPRD) [PMID 16198290]; CEP63 (BioGRID) [PMID 21406398]; CFTR (IntAct) [PMID 36012204]; CHAF1B (HPRD) [PMID 10938080]; CHEK1 (IntAct/BioGRID) [PMID 26496610]; CHTOP (IntAct/BioGRID) [PMID 32707033]; CIAO1 (IntAct/BioGRID) [PMID 24981860]; CIAO2A (BioGRID) [PMID 24981860, 33961781]; CIAO2B (BioGRID) [PMID 24981860]; CIC (BioGRID) [PMID 29844126]; CIITA (BioGRID) [PMID 18245089]; CILK1 (IntAct/BioGRID) [PMID 26186194, 28514442, 33961781]; CIP2A (BioGRID) [PMID 25833693]; CIT (BioGRID) [PMID 31586073]; CKS1B (IntAct/DIP/BioGRID) [PMID 7809159, 9774639, 18471975, 19786724, 22939629, 23602568 and 9 more]; CKS2 (IntAct/BioGRID/HPRD) [PMID 1944283, 2227411, 18471975, 19786724, 23602568, 25852190 and 7 more]; CLIP1 (BioGRID) [PMID 19687009, 35271311].
CDK1 interacts with CNOT7 (BioGRID/HPRD) [PMID 10602502]; COIL (BioGRID) [PMID 34079125]; COPS5 (IntAct) [PMID 21145461]; COPS6 (IntAct) [PMID 21145461]; COX15 (IntAct/BioGRID) [PMID 29128334]; CREB1 (BioGRID) [PMID 24413556]; CREM (HPRD) [PMID 8404858]; CSK (IntAct) [PMID 24902122]; CSN2 (BioGRID) [PMID 7790358]; CSNK2A1 (BioGRID/HPRD) [PMID 1400350, 7592773, 16371510]; CSNK2B (HPRD) [PMID 7578274]; CTDSPL2 (BioGRID) [PMID 26674342]; CTNNB1 (BIND/BioGRID) [PMID 15592430, 15829968, 32511789]; CUL1 (IntAct/BioGRID) [PMID 21145461, 36736316]; CUL3 (IntAct/BioGRID) [PMID 21145461, 35563538]; CUL7 (BioGRID) [PMID 24711643]; CUTA (IntAct/BioGRID) [PMID 26496610]; CUX1 (BioGRID/HPRD) [PMID 11584018]; CXCR1 (IntAct/BioGRID) [PMID 21988832]; DAB2 (BioGRID/HPRD) [PMID 12881709]; DANCR (BioGRID) [PMID 27716745]; DCD (IntAct/BioGRID) [PMID 29128334]; DCK (BioGRID) [PMID 22850745]; DCTN6 (BioGRID) [PMID 23455152]; DDRGK1 (BioGRID) [PMID 32807901].
CDK1 interacts with DDX17 (IntAct/DIP) [PMID 24358021]; DDX39B (BioGRID) [PMID 35973989]; DEDD (IntAct/DIP) [PMID 17283331]; DENR (IntAct) [PMID 18337751]; DHRS2 (HPRD) [PMID 12586835]; DLD (IntAct/BioGRID) [PMID 29128334]; DLG5 (IntAct/BioGRID) [PMID 26496610]; DLGAP5 (BioGRID) [PMID 15145941]; DLST (IntAct/BioGRID) [PMID 29128334]; DNM1L (IntAct/BioGRID) [PMID 29128334]; DNM2 (HPRD) [PMID 7590285]; DONSON (BioGRID) [PMID 28191891]; DOT1L (BioGRID) [PMID 35850772]; DSP (IntAct/BioGRID) [PMID 29128334]; DTL (BioGRID) [PMID 29424068]; DUSP21 (BioGRID) [PMID 28675297]; DUSP22 (BioGRID) [PMID 28675297]; DUT (HPRD) [PMID 8631817]; DVL2 (BioGRID) [PMID 36398662]; E2F1 (BIND/BioGRID/HPRD) [PMID 8087847, 9199321, 10766737, 11799067, 12808131]; E2F3 (BIND) [PMID 10766737]; E2F4 (BIND) [PMID 10766737, 11799067, 15525513, 15782160]; ECT2 (BioGRID/HPRD) [PMID 16247472]; EEF1D (HPRD) [PMID 8051108]; EEF2K (IntAct/BioGRID) [PMID 18337751].
CDK1 interacts with EFTUD2 (BioGRID) [PMID 28515276]; EGFR (IntAct/BioGRID) [PMID 15657067, 18271526, 23956138, 24658140, 25402006, 31980649]; EGLN3 (BioGRID) [PMID 26972000]; EIF2AK2 (IntAct) [PMID 20395957]; EIF4A3 (IntAct) [PMID 18337751]; EIF4G1 (BioGRID) [PMID 24248602]; EML3 (BioGRID) [PMID 30723163]; ENG (IntAct/BioGRID) [PMID 31540324]; EP300 (BioGRID) [PMID 21930790, 24530506, 33742100, 36736316]; EPN1 (BioGRID/HPRD) [PMID 10764745, 12775724]; ERCC2 (HPRD) [PMID 8652557]; ERCC6L (BioGRID) [PMID 17218258]; ERH (IntAct/BioGRID) [PMID 29128334]; ERLIN2 (BioGRID) [PMID 27462423]; ESCO1 (IntAct/BioGRID) [PMID 26496610]; ESPL1 (BIND) [PMID 15989971]; ESR1 (BioGRID) [PMID 23403292]; EXO1 (BioGRID) [PMID 24705021]; EZH2 (BioGRID) [PMID 20935635, 21123648, 21131960, 21135039, 25800736, 27716745 and 2 more]; FANCA (BioGRID/HPRD) [PMID 15082718, 15367677]; FANCC (IntAct/BioGRID/HPRD) [PMID 9242535, 14499622, 15082718]; FANCE (HPRD) [PMID 15082718]; FANCF (HPRD) [PMID 15082718]; FANCG (BioGRID/HPRD) [PMID 15082718, 15367677]; FBL (IntAct/BioGRID) [PMID 29128334].
CDK1 interacts with FBXO43 (BioGRID) [PMID 34645483]; FBXO5 (BioGRID) [PMID 21454540]; FBXO6 (BioGRID) [PMID 22268729]; FBXW7 (BioGRID) [PMID 33658012]; FEN1 (BioGRID/HPRD) [PMID 12853968]; FGFR1 (IntAct/BioGRID) [PMID 31980649, 35384245]; FGFR3 (IntAct/BioGRID) [PMID 35384245]; FGFR4 (IntAct/BioGRID) [PMID 35384245]; FGR (IntAct/BioGRID) [PMID 31980649]; FKBP5 (BioGRID) [PMID 35271311]; FLG2 (IntAct/BioGRID) [PMID 29128334]; FLNA (BioGRID) [PMID 17408621]; FLT1 (IntAct/BioGRID) [PMID 35384245]; FLT3 (IntAct/BioGRID) [PMID 35384245]; FLT4 (IntAct/BioGRID) [PMID 35384245]; FN1 (BioGRID) [PMID 19738201]; FOXA1 (BioGRID) [PMID 27926873, 30572598]; FOXM1 (BioGRID/HPRD) [PMID 15024056, 19737929, 27542221]; FOXO1 (IntAct/BioGRID) [PMID 18408765]; FYN (BioGRID/HPRD) [PMID 8910336]; FZR1 (IntAct/BioGRID) [PMID 20581839, 28514442, 33306668, 33961781]; G3BP1 (IntAct/BioGRID) [PMID 26777405, 34901782]; GADD45A (BIND/DIP/BioGRID/HPRD) [PMID 10362260, 10747892, 10973963, 12124778, 15644315, 16772293 and 2 more]; GADD45B (BIND/IntAct/DIP/BioGRID/HPRD) [PMID 10973963, 12124778, 27626412]; GADD45G (BIND/DIP/BioGRID/HPRD) [PMID 10973963, 12124778].
CDK1 interacts with GAS2L3 (BioGRID) [PMID 24571573]; GATA2 (BioGRID) [PMID 25670854]; GATA4 (BioGRID) [PMID 35182466]; GBF1 (BioGRID) [PMID 29898406]; GFAP (IntAct/BioGRID/HPRD) [PMID 7822264, 29128334]; GIT1 (BioGRID) [PMID 27716745]; GLI1 (BioGRID) [PMID 26603838]; GMNN (IntAct/BioGRID) [PMID 26186194, 28514442]; GOLGA2 (BioGRID/HPRD) [PMID 9753325, 10769027]; GORASP1 (BioGRID/HPRD) [PMID 12839990, 15678101]; GTF2H1 (HPRD) [PMID 9130708]; GTF2H4 (HPRD) [PMID 9130708]; H1-0 (BioGRID) [PMID 8034666, 12190313, 15147269]; H1-1 (BioGRID) [PMID 7790358, 8397206, 8397207, 9053846, 9885575, 10336450 and 18 more]; H1-3 (BioGRID) [PMID 21131960]; H1-5 (BioGRID) [PMID 8663071, 9668078, 11516829, 11980914, 16205633, 18560763 and 1 more]; H2AC4 (BioGRID) [PMID 22539978]; H2AC8 (BioGRID) [PMID 22539978]; H2AZ1 (IntAct/BioGRID) [PMID 32707033]; H2BC3 (BioGRID) [PMID 22539978]; H4C1 (BioGRID) [PMID 21840486]; H4C11 (BioGRID) [PMID 21840486]; H4C12 (BioGRID) [PMID 21840486]; H4C13 (BioGRID) [PMID 21840486]; H4C14 (BioGRID) [PMID 21840486].
CDK1 interacts with H4C15 (BioGRID) [PMID 21840486]; H4C16 (BioGRID) [PMID 21840486]; H4C2 (BioGRID) [PMID 21840486]; H4C3 (BioGRID) [PMID 21840486]; H4C4 (BioGRID) [PMID 21840486]; H4C5 (BioGRID) [PMID 21840486]; H4C6 (BioGRID) [PMID 21840486]; H4C8 (BioGRID) [PMID 21840486]; H4C9 (BioGRID) [PMID 21840486]; HASPIN (BioGRID) [PMID 24413556]; HDAC5 (BioGRID) [PMID 21081666]; HDAC6 (BioGRID) [PMID 28855742, 35676659]; HDGF (IntAct/BioGRID) [PMID 21907836]; HEXIM1 (BioGRID) [PMID 29845934]; HIF1A (BioGRID) [PMID 25071185, 27320910]; HIF1AN (BioGRID) [PMID 26972000, 31299612]; HJURP (BioGRID) [PMID 24519934]; HMGA1 (IntAct/BioGRID/HPRD) [PMID 1939057, 9341202, 11034995, 17960875]; HMGA2 (HPRD) [PMID 10636877]; HMGB1 (BioGRID) [PMID 2013279]; HMGB2 (BioGRID) [PMID 36736316]; HNRNPD (IntAct/DIP) [PMID 24358021]; HRNR (IntAct/BioGRID) [PMID 29128334]; HSD17B10 (IntAct/BioGRID) [PMID 29128334]; HSP90AA1 (BioGRID) [PMID 17525741].
CDK1 interacts with HSP90B1 (HPRD) [PMID 15082718]; HSPA2 (HPRD) [PMID 9247342]; HSPA4 (BioGRID) [PMID 17525741]; HSPB1 (BioGRID) [PMID 26344197, 30669930]; HTRA2 (BioGRID) [PMID 17906618]; HTRA4 (IntAct/BioGRID) [PMID 31470122]; HUWE1 (BioGRID) [PMID 25147182]; ID2 (BioGRID) [PMID 35440621]; IDH1 (BioGRID) [PMID 35143931]; IDH2 (BioGRID) [PMID 35143931]; IFI16 (BioGRID) [PMID 25693804]; IGF1R (IntAct/BioGRID) [PMID 35384245]; IGF2BP3 (BioGRID) [PMID 35031058]; IKZF5 (IntAct/BioGRID) [PMID 28514442]; IL16 (BioGRID/HPRD) [PMID 12450396]; IL3RA (IntAct/BioGRID) [PMID 21988832]; INCENP (IntAct) [PMID 17681274]; IQGAP1 (BioGRID) [PMID 25928398]; IRAK1 (IntAct/BioGRID) [PMID 32707033]; IRF2 (IntAct/BioGRID) [PMID 30833792]; ITGA4 (BioGRID) [PMID 22623428]; ITGB3 (BioGRID) [PMID 10896934]; ITPR1 (HPRD) [PMID 14635192]; JAK3 (IntAct/BioGRID) [PMID 21988832]; JUN (BIND/IntAct) [PMID 15546613, 16007074, 25609649].
CDK1 interacts with JUP (IntAct/BioGRID) [PMID 29128334]; KAT5 (BIND/BioGRID/HPRD) [PMID 12468530, 15829968]; KAT6A (BioGRID) [PMID 36180891]; KATNAL1 (IntAct) [PMID 26929214]; KATNAL2 (IntAct) [PMID 26929214]; KBTBD4 (BioGRID) [PMID 33417871]; KCND3 (BioGRID) [PMID 17725712]; KCTD12 (BioGRID) [PMID 28869606]; KDM4A (IntAct) [PMID 23871696]; KHDRBS1 (HPRD) [PMID 9315091]; KIAA0753 (BioGRID) [PMID 24613305]; KIF11 (BioGRID/HPRD) [PMID 8548803, 9235942]; KIF14 (BioGRID) [PMID 31586073]; KIF20B (HPRD) [PMID 11470801]; KIF26B (BioGRID) [PMID 22768111]; KMT2E (BioGRID) [PMID 20439461]; KPRP (IntAct/BioGRID) [PMID 29128334]; KRAS (BioGRID) [PMID 34079125]; KRT18 (HPRD) [PMID 9524113]; L1TD1 (IntAct) [PMID 25702638]; LAMTOR1 (BioGRID) [PMID 34079125]; LARP7 (BioGRID) [PMID 29845934]; LATS1 (IntAct/DIP/BioGRID/HPRD) [PMID 9988268, 12372621, 25218637]; LCK (IntAct/BioGRID) [PMID 31980649, 34079125]; LMNA (HPRD) [PMID 7925482].
CDK1 interacts with LMNB1 (BioGRID/HPRD) [PMID 8034666, 11901153]; LRRK1 (BioGRID) [PMID 26192437]; LRWD1 (BioGRID) [PMID 31160578]; LYN (IntAct/BioGRID/HPRD) [PMID 8051175, 8626437, 8910336, 31980649]; LYZ (IntAct/BioGRID) [PMID 29128334]; LZTS1 (BioGRID/HPRD) [PMID 11504921]; MACROH2A1 (IntAct/BioGRID) [PMID 32707033]; MAP1LC3B (BioGRID) [PMID 28855742]; MAP2K2 (IntAct/BioGRID) [PMID 32707033]; MAP4 (BioGRID/HPRD) [PMID 7876309, 9398320]; MAPK12 (BioGRID) [PMID 20236090]; MAPK3 (BioGRID) [PMID 21924351, 26459638]; MAPT (IntAct/BioGRID/HPRD) [PMID 1323485, 9614189, 26269332]; MARCKS (BioGRID) [PMID 10359664, 34079125]; MATR3 (BioGRID) [PMID 29884807]; MBD2 (BIND) [PMID 14633992]; MBD3 (BIND) [PMID 14633992]; MBP (BioGRID) [PMID 17906618]; MCL1 (BioGRID) [PMID 15554878]; MCM2 (BioGRID) [PMID 9642275]; MCM4 (BioGRID/HPRD) [PMID 9642275, 16519687]; MDM4 (BIND/BioGRID/HPRD) [PMID 15735705, 32511789]; MEF2C (HPRD) [PMID 16478538]; MEPCE (BioGRID) [PMID 29845934]; METAP2 (IntAct) [PMID 18337751].
CDK1 interacts with MGMT (BioGRID) [PMID 16226712]; MIS18BP1 (BioGRID) [PMID 28059702]; MISP (BioGRID) [PMID 23574715]; MKI67 (IntAct/BioGRID) [PMID 10502411, 32707033]; MKRN2 (BioGRID) [PMID 32460013]; MLKL (IntAct/BioGRID) [PMID 21988832]; MLST8 (BioGRID) [PMID 34741373]; MNAT1 (HPRD) [PMID 9130708]; MNDA (HPRD) [PMID 16458891]; MOB2 (IntAct/BioGRID) [PMID 29128334]; MOB3C (BioGRID) [PMID 37536630]; MRTO4 (IntAct/BioGRID) [PMID 32707033]; MSI2 (IntAct/BioGRID) [PMID 26496610]; MVD (IntAct/BioGRID) [PMID 26496610]; MYC (IntAct/BioGRID/HPRD) [PMID 1748630, 17314511, 29467282, 35013218]; MYCN (BIND/BioGRID) [PMID 16139224, 35013218]; MYLK2 (IntAct/BioGRID) [PMID 32707033]; MYO10 (BioGRID) [PMID 36861887]; MYT1 (IntAct/HPRD) [PMID 9001210]; NCAPD2 (BioGRID) [PMID 11136719]; NCAPD3 (BioGRID) [PMID 21498573]; NCAPG (BioGRID) [PMID 11136719]; NCAPH (BioGRID) [PMID 11136719]; NCL (BioGRID) [PMID 24530506]; NDE1 (IntAct/HPRD) [PMID 12556484, 16682949].
CDK1 interacts with NDEL1 (IntAct) [PMID 16682949]; NDN (BioGRID) [PMID 32529326]; NEDD1 (BioGRID) [PMID 19509060]; NEK4 (IntAct/BioGRID) [PMID 32707033]; NES (HPRD) [PMID 12832492]; NF2 (BioGRID) [PMID 26549023]; NFATC4 (BioGRID) [PMID 36736316]; NFKB1 (IntAct) [PMID 25609649]; NFYA (BioGRID) [PMID 21930790]; NFYB (BioGRID) [PMID 21930790]; NHERF1 (BioGRID) [PMID 11533036]; NIFK (BIND) [PMID 16244663]; NKAP (BioGRID) [PMID 36736316]; NONO (IntAct/DIP/BioGRID) [PMID 21819346, 24358021]; NPM1 (BioGRID/HPRD) [PMID 12058066, 15644315]; NR2C2 (BioGRID) [PMID 30463901]; NRF1 (BIND) [PMID 15525513]; NSFL1C (BioGRID/HPRD) [PMID 12810701]; NTRK1 (BioGRID) [PMID 25921289]; NTRK3 (IntAct/BioGRID) [PMID 35384245]; NUMB (HPRD) [PMID 12775724]; NUP210 (HPRD) [PMID 8672508]; NUPR1 (BioGRID) [PMID 32780723]; OBSL1 (BioGRID) [PMID 24711643]; OPTN (BioGRID) [PMID 33545068].
CDK1 interacts with ORC1 (BioGRID) [PMID 31160578]; OTUB1 (IntAct) [PMID 26752685]; PA2G4 (IntAct) [PMID 18337751]; PAFAH1B1 (BioGRID) [PMID 24981860]; PAK6 (IntAct/BioGRID) [PMID 21988832]; PARP1 (BioGRID) [PMID 35831314]; PBK (IntAct/BioGRID/HPRD) [PMID 10779557, 15541388, 17512944]; PCBP1 (BioGRID) [PMID 26344197]; PCM1 (BioGRID) [PMID 23345402]; PCNA (BioGRID/HPRD) [PMID 7949095, 11559705, 33961781]; PGRMC1 (BioGRID) [PMID 31067491]; PHB1 (BioGRID) [PMID 27025967]; PHF8 (BioGRID) [PMID 33961781]; PIK3R1 (IntAct) [PMID 32814053]; PIN1 (HPRD) [PMID 11774038]; PIP4K2B (BioGRID) [PMID 36736316]; PIP4K2C (BioGRID) [PMID 36736316]; PIP5K1C (BioGRID) [PMID 15738269]; PITPNM1 (BIND/BioGRID/HPRD) [PMID 15125835]; PKMYT1 (BIND/IntAct/BioGRID/HPRD) [PMID 9268380, 10373560, 10504341, 23602568, 25852190, 26186194 and 4 more]; PLEC (HPRD) [PMID 8626512]; PLEKHA4 (BioGRID) [PMID 31091453]; PLEKHG2 (BioGRID) [PMID 33961781]; PML (IntAct/BioGRID) [PMID 21840486]; POLA1 (BioGRID/HPRD) [PMID 11259605].
CDK1 interacts with POLD1 (BioGRID) [PMID 35831314]; POLE (BioGRID) [PMID 35831314]; POLL (BioGRID) [PMID 16174846]; PON1 (BioGRID) [PMID 27238966]; PPIG (HPRD) [PMID 15016823]; PPM1B (BioGRID) [PMID 26344197]; PPP1CA (IntAct/BioGRID) [PMID 17274640]; PPP1CC (IntAct/BioGRID) [PMID 17274640]; PPP1R12A (BioGRID) [PMID 18477460]; PPP1R13L (IntAct) [PMID 23623661]; PPP2R1A (IntAct/BioGRID/HPRD) [PMID 17540176]; PPP2R1B (IntAct/BioGRID/HPRD) [PMID 17540176]; PPP2R2B (BioGRID) [PMID 30927017]; PPP3CA (IntAct/BioGRID) [PMID 32707033]; PPP4R2 (BioGRID) [PMID 23966160]; PPP4R3A (BioGRID) [PMID 23966160]; PRC1 (BioGRID) [PMID 9885575, 17351640]; PRDX1 (BioGRID) [PMID 11986303]; PRDX2 (BioGRID) [PMID 11986303, 26344197]; PRKAR2A (IntAct/BioGRID) [PMID 1918018, 9852131, 32707033]; PRKCB (BioGRID) [PMID 11901153]; PRKCZ (IntAct/BioGRID) [PMID 32707033]; PRKN (BioGRID) [PMID 35256949, 35509820]; PRPH (BioGRID) [PMID 34079125]; PSMA5 (BioGRID) [PMID 34831298].
CDK1 interacts with PSMA6 (BioGRID) [PMID 22158041]; PSMA8 (BioGRID) [PMID 31437213]; PSRC1 (BioGRID) [PMID 21473853]; PTCH1 (HPRD) [PMID 11331587]; PTMA (BioGRID/HPRD) [PMID 11310559]; PTPN1 (BioGRID/HPRD) [PMID 8491187, 23348582]; PTPN2 (HPRD) [PMID 15030318]; PTPN6 (BioGRID) [PMID 14699166]; PTTG1 (HPRD) [PMID 10656688]; RAB4A (HPRD) [PMID 1425574]; RAB5B (HPRD) [PMID 10403367]; RACGAP1 (IntAct/BioGRID) [PMID 18201571]; RAD9A (BioGRID) [PMID 12734188]; RAF1 (IntAct/BioGRID) [PMID 32707033]; RALBP1 (HPRD) [PMID 12775724]; RALY (IntAct/BioGRID) [PMID 32707033]; RANGAP1 (BioGRID) [PMID 15037602]; RAP1GAP (BioGRID/HPRD) [PMID 1406653, 8048970]; RARA (BioGRID) [PMID 15644315]; RB1 (BioGRID/HPRD) [PMID 1756735, 8626527, 9053846, 9258347, 9315635, 9885575 and 3 more]; RBL2 (BIND) [PMID 15525513]; RBMXL2 (IntAct/BioGRID) [PMID 29128334]; RCC1 (HPRD) [PMID 15014043]; RECQL4 (BioGRID) [PMID 29229926]; RELB (IntAct/BioGRID) [PMID 21988832].
CDK1 interacts with REPS2 (BioGRID/HPRD) [PMID 10764745, 12775724]; RET (BioGRID) [PMID 23345402]; RGCC (IntAct/BioGRID/HPRD) [PMID 11687586, 19162005]; RMND5A (BioGRID) [PMID 29911972]; RNF123 (BioGRID) [PMID 29676528]; RNF2 (BioGRID) [PMID 24457600, 36736316]; RNF4 (BioGRID) [PMID 29180619]; RNF43 (BioGRID) [PMID 34702444]; RNF8 (BioGRID) [PMID 35831895]; RNPS1 (IntAct/BioGRID) [PMID 29128334]; ROR2 (IntAct/BioGRID) [PMID 35384245]; RPA1 (BioGRID) [PMID 8397206, 8397207, 20679368, 35831314]; RPA2 (BioGRID/HPRD) [PMID 1318195, 10336450, 20679368, 25113031, 35831314]; RPA3 (BioGRID) [PMID 35831314]; RPS3 (BioGRID) [PMID 21871177, 28521470]; RRM2 (IntAct/HPRD) [PMID 9990288, 22632967]; RRP1B (IntAct) [PMID 20926688]; RSF1 (BioGRID) [PMID 26259146]; RTF1 (BioGRID) [PMID 36736316]; RUFY1 (BioGRID) [PMID 36282215]; RUNX1 (BioGRID) [PMID 21059642]; RUNX2 (HPRD) [PMID 16407259]; RUVBL2 (BIND) [PMID 15829968]; RYK (BioGRID) [PMID 21875946]; SAFB (IntAct/BioGRID) [PMID 29128334].
CDK1 interacts with SAFB2 (IntAct/BioGRID) [PMID 32707033]; SAMHD1 (BioGRID) [PMID 24623419, 27815502, 29321329, 30068654]; SAR1B (BioGRID) [PMID 35271311]; SCAPER (BioGRID) [PMID 36736316]; SCML2 (IntAct/DIP) [PMID 24358021]; SCYL2 (IntAct/BioGRID) [PMID 29128334]; SDHA (IntAct/BioGRID) [PMID 29128334]; SEPTIN9 (IntAct/DIP) [PMID 24358021]; SERPINB13 (BIND) [PMID 15829968]; SFN (IntAct/BioGRID/HPRD) [PMID 10524633]; SIRT1 (IntAct/BioGRID) [PMID 19107194, 34163012]; SIRT6 (BioGRID) [PMID 34244565]; SIRT7 (BioGRID) [PMID 32711345]; SKP2 (IntAct/BioGRID) [PMID 26186194, 26496610, 28514442, 32707033, 33422522, 33961781 and 1 more]; SLBP (BioGRID) [PMID 18490441, 27773672]; SLC16A11 (IntAct) [PMID 28666119]; SLC17A2 (HPRD) [PMID 11549262]; SLC25A5 (IntAct/BioGRID) [PMID 29128334]; SNAI1 (BioGRID) [PMID 29331416]; SNRNP70 (BioGRID) [PMID 29802200]; SNW1 (IntAct/BioGRID) [PMID 20467437]; SORT1 (IntAct/BioGRID) [PMID 26496610]; SOX2 (IntAct/BioGRID) [PMID 23667531, 30297536]; SP1 (BioGRID) [PMID 22266860, 25398907]; SPAG5 (BioGRID) [PMID 11549262].
CDK1 interacts with SPDYA (BioGRID) [PMID 15574121]; SPDYC (BioGRID) [PMID 15574121, 33961781]; SPDYE1 (BioGRID) [PMID 15574121]; SPDYE4 (IntAct) [PMID 35016035]; SPDYE7P (BioGRID) [PMID 33961781]; SPRTN (BioGRID) [PMID 33567341]; SQSTM1 (BioGRID) [PMID 20974803, 28855742]; SRC (BioGRID) [PMID 31420536]; SREBF1 (BioGRID) [PMID 16880739]; SSBP1 (BioGRID) [PMID 19786724]; STAU1 (BioGRID) [PMID 23125841]; STIP1 (BioGRID) [PMID 33239621]; STK3 (BioGRID) [PMID 27566175]; STMN1 (BioGRID/HPRD) [PMID 8325880, 8376365]; STMN2 (HPRD) [PMID 9525956]; TAF1 (BIND) [PMID 15988478]; TCP1 (IntAct/BioGRID) [PMID 26496610]; TERF1 (BioGRID) [PMID 18625707]; TES (BioGRID) [PMID 28378594]; TFAM (IntAct/BioGRID) [PMID 32707033]; TFDP1 (BioGRID) [PMID 9199321]; TGFBR2 (HPRD) [PMID 9926943]; TIA1 (BioGRID) [PMID 35831314]; TIMELESS (BioGRID) [PMID 21573113]; TIMM29 (IntAct/BioGRID) [PMID 26496610].
CDK1 interacts with TK1 (HPRD) [PMID 9575153]; TLE1 (BioGRID/HPRD) [PMID 12397081]; TLE3 (HPRD) [PMID 12397081]; TMEM165 (IntAct/BioGRID) [PMID 26496610]; TMPO (BioGRID) [PMID 15208326]; TMPRSS2 (BioGRID) [PMID 34709727]; TNFRSF10A (IntAct/BioGRID) [PMID 30833792]; TNFSF12 (IntAct) [PMID 32814053]; TNIP2 (BioGRID) [PMID 27609421]; TNNC1 (IntAct/BioGRID) [PMID 21988832]; TOP1 (BioGRID) [PMID 35831314]; TOP2A (HPRD) [PMID 7635160]; TP53 (DIP/BioGRID/HPRD) [PMID 9467949, 10884347, 11327730, 21930790]; TP53BP1 (BioGRID) [PMID 20126263, 25607646]; TP63 (BIND) [PMID 15944736]; TP73 (BioGRID/HPRD) [PMID 12676926, 12920125]; TPR (BioGRID) [PMID 24938596]; TRAP1 (BioGRID) [PMID 28678347]; TRIM25 (BioGRID) [PMID 29117863]; TRIM28 (BioGRID) [PMID 29955894]; TRIM67 (BioGRID) [PMID 36215168]; TSC1 (BioGRID/HPRD) [PMID 11444800, 14551205]; TSC2 (BioGRID) [PMID 11444800]; TSPYL2 (BioGRID) [PMID 11395479]; TUBB (BioGRID) [PMID 16371510].
CDK1 interacts with TXN (IntAct/BioGRID) [PMID 29128334]; UBA1 (HPRD) [PMID 7724583]; UBC (IntAct) [PMID 20395957]; UBE2A (HPRD) [PMID 11953320]; UBE2I (BioGRID) [PMID 22407595]; UBE3A (BioGRID) [PMID 29263404]; UBQLN2 (BioGRID) [PMID 30442662]; UBR5 (BioGRID) [PMID 32867711]; UCHL1 (BioGRID) [PMID 23543736]; UFL1 (BioGRID) [PMID 32807901]; UHRF2 (IntAct/BioGRID) [PMID 21952639]; UIMC1 (IntAct/BioGRID) [PMID 19615732, 23264621]; UQCRFS1 (BioGRID) [PMID 24981860]; USP14 (BioGRID) [PMID 30425250]; USP16 (BioGRID/HPRD) [PMID 10077596, 24013421, 26323689]; USP19 (IntAct/BioGRID) [PMID 19615732]; USP22 (BioGRID) [PMID 27030811]; USP3 (IntAct/DIP) [PMID 24358021]; USP32 (IntAct/BioGRID) [PMID 19615732]; USP45 (IntAct/BioGRID) [PMID 19615732]; VCAM1 (IntAct/BioGRID) [PMID 19738201, 22623428]; VCP (BioGRID) [PMID 23383273]; VDAC1 (IntAct/BioGRID) [PMID 29128334]; VIM (HPRD) [PMID 7983050]; VPS33A (BioGRID) [PMID 29778605].
CDK1 interacts with WAC (BioGRID) [PMID 30021153]; WEE1 (BIND/BioGRID/HPRD) [PMID 9268380, 10564259, 11751453, 15070733, 15735702, 19858290 and 1 more]; WWOX (BioGRID) [PMID 30619736]; XIAP (BioGRID) [PMID 27927753]; XPO1 (BioGRID) [PMID 23729730]; XRCC6 (BioGRID) [PMID 27402161]; YES1 (IntAct/BioGRID) [PMID 31980649]; ZBTB16 (BioGRID/HPRD) [PMID 10497277]; ZC3H18 (BioGRID) [PMID 29298432]; ZC3H7A (BioGRID) [PMID 30995489]; ZNF746 (BioGRID) [PMID 25315684]; ZRANB1 (BioGRID) [PMID 35944360]; ZRANB2 (BioGRID) [PMID 22863883].
CDK1 is in a complex with CCNA1 (IntAct) [PMID 14681455]; CCNA2 (IntAct/CORUM) [PMID 8423786, 12006500, 14681455, 16009130]; CCNB1 (IntAct/CORUM) [PMID 7903056, 8070405, 10716937, 11331587, 12006500, 12124778 and 3 more]; CCNB2 (IntAct/CORUM) [PMID 7903056, 8070405, 14681455]; CCND1 (CORUM) [PMID 7903056]; CCNF (CORUM) [PMID 10716937]; CDK2 (CORUM) [PMID 16009130]; CDKN1A (CORUM) [PMID 7624128, 7903056]; ESPL1 (CORUM) [PMID 15989971]; GADD45A (CORUM) [PMID 12124778]; GADD45B (CORUM) [PMID 12124778]; GADD45G (CORUM) [PMID 12124778]; PARP1 (CORUM) [PMID 12006500]; PCNA (CORUM) [PMID 7903056, 12124778]; POLA1 (CORUM) [PMID 12006500]; POLD1 (CORUM) [PMID 12006500]; POLE (CORUM) [PMID 12006500]; PTCH1 (CORUM) [PMID 11331587]; RALBP1 (CORUM) [PMID 12775724]; RFC1 (CORUM) [PMID 12006500]; RFC2 (CORUM) [PMID 12006500]; RPA1 (CORUM) [PMID 12006500]; RPA2 (CORUM) [PMID 12006500]; RPA3 (CORUM) [PMID 12006500]; TOP1 (CORUM) [PMID 12006500].
CDK1 is in a complex with TP53 (CORUM) [PMID 7624128].